Curated Gene Ontology annotations of one organism
Evidence codes: ISS sequence or structural similarity

mitochondrial inner membrane (cellular component, GO:0005743)
- MT-CYB (Cytochrome b): located in, ISS

Organism: Platalina genovensium
